Organism: Caenorhabditis elegans
Source: Alliance of Genome Resources disease annotations
Evidence codes: IEA electronic annotation

Associated genes (7):
- abts-1 (Anion exchange protein): implicated via orthology, IEA based on BOR1 (Sce)
- abts-2 (Bicarbonate transporter-like transmembrane domain-containing protein): implicated via orthology, IEA based on BOR1 (Sce)
- abts-3 (Bicarbonate transporter-like transmembrane domain-containing protein): implicated via orthology, IEA based on BOR1 (Sce)
- abts-4 (Anion exchange protein): implicated via orthology, IEA based on SLC4A1 (Hsa)
- spc-1 (Spectrin alpha chain): implicated via orthology, IEA based on SPTA1 (Hsa)
- unc-44 (AO66 ankyrin;Ankyrin-2;Trans-sialidase;UNC-44;ZU5 domain-containing protein): implicated via orthology, IEA based on ANK1 (Hsa)
- unc-70 (Spectrin beta chain): marker via orthology, IEA based on SPTB (Hsa) | implicated via orthology, IEA based on SPTB (Hsa), sptb (Dre)

Further genes annotated to more specific terms (2):
add-1 add-2

Disease: hereditary spherocytosis
A congenital hemolytic anemia characterized by the production of red blood cells with a sphere shape, rather than the normal biconcave disk shape.
Identifier: DOID:12971
Synonyms: acholuric jaundice; chronic acholuric jaundice; congenital hemolytic jaundice; congenital spherocytic hemolytic anemia; congenital spherocytosis; Debrie's familial haemolytic disease
Parent terms: is a obstructive jaundice; is a congenital hemolytic anemia
Child terms with annotated genes: hereditary spherocytosis type 1 (4); hereditary spherocytosis type 2 (1); hereditary spherocytosis type 3 (1); hereditary spherocytosis type 4 (1)
